# C19H28O3 (HMDB06769)

Organism: Homo sapiens
Source: Enrichr library HMDB Metabolites
Set type: enzymes and proteins linked to a metabolite
Resource: http://www.hmdb.ca/downloads

Genes (23):
CYP2C19, CYP1A2, CYP3A5, CYP3A4, CYP1A1, CYP4Z1, CYP2D6, CYP2C9, CYP2A7, CYP2S1, CYP2B6, CYP3A43, CYP2A13, CYP2F1, CYP2A6, CYP2C8, CYP4B1, CYP4X1, CYP19A1, CYP1B1, CYP3A7, CYP2E1, CYP2J2
